microRNA set: cellular response to cAMP (GO:0071320)
Species: Mus musculus
Database: miEAA, GO Annotations indirect mature

microRNAs (95):
mmu-miR-103-3p, mmu-miR-1192, mmu-miR-124-3p, mmu-miR-129-1-3p, mmu-miR-129-2-3p, mmu-miR-129-5p, mmu-miR-133a-3p, mmu-miR-136-5p, mmu-miR-143-3p, mmu-miR-149-5p, mmu-miR-150-5p, mmu-miR-15a-5p, mmu-miR-188-5p, mmu-miR-1896, mmu-miR-1897-5p, mmu-miR-1912-3p, mmu-miR-1942, mmu-miR-1971, mmu-miR-1981-5p, mmu-miR-199a-5p, mmu-miR-19b-3p, mmu-miR-1b-5p, mmu-miR-2136, mmu-miR-218-5p, mmu-miR-223-3p,
mmu-miR-24-3p, mmu-miR-26a-5p, mmu-miR-297a-5p, mmu-miR-297b-3p, mmu-miR-3064-5p, mmu-miR-3065-5p, mmu-miR-3071-5p, mmu-miR-3078-5p, mmu-miR-3083-5p, mmu-miR-3085-3p, mmu-miR-3094-5p, mmu-miR-3097-5p, mmu-miR-30e-5p, mmu-miR-3110-5p, mmu-miR-324-3p, mmu-miR-338-3p, mmu-miR-340-5p, mmu-miR-342-3p, mmu-miR-344d-3p, mmu-miR-344e-3p, mmu-miR-3473b, mmu-miR-34b-5p, mmu-miR-362-5p, mmu-miR-375-3p, mmu-miR-377-3p,
mmu-miR-410-3p, mmu-miR-425-5p, mmu-miR-448-3p, mmu-miR-466a-3p, mmu-miR-466b-3p, mmu-miR-466c-3p, mmu-miR-466d-3p, mmu-miR-466d-5p, mmu-miR-466e-3p, mmu-miR-466f-3p, mmu-miR-466h-5p, mmu-miR-466i-5p, mmu-miR-466j, mmu-miR-466k, mmu-miR-466l-5p, mmu-miR-466m-3p, mmu-miR-466m-5p, mmu-miR-466n-3p, mmu-miR-466n-5p, mmu-miR-466o-3p, mmu-miR-466p-3p, mmu-miR-467f, mmu-miR-467g, mmu-miR-495-3p, mmu-miR-5104,
mmu-miR-5107-5p, mmu-miR-5124a, mmu-miR-5125, mmu-miR-5127, mmu-miR-541-5p, mmu-miR-568, mmu-miR-669a-5p, mmu-miR-669f-3p, mmu-miR-669f-5p, mmu-miR-669i, mmu-miR-669j, mmu-miR-669l-5p, mmu-miR-669m-3p, mmu-miR-669m-5p, mmu-miR-669p-5p, mmu-miR-742-3p, mmu-miR-758-3p, mmu-miR-764-5p, mmu-miR-7b-5p, mmu-miR-9-5p
